Organism: Homo sapiens
Source: Gene Ontology annotations
Aspect: molecular function
Evidence codes: EXP inferred from experiment; IBA biological aspect of ancestor; IDA direct assay; IEA electronic annotation

Genes annotated directly (3):
- CTSZ (cathepsin Z): enables, EXP PMID:10504234; IEA
- MINDY1 (MINDY lysine 48 deubiquitinase 1): enables, IDA PMID:27292798; IBA
- MINDY2 (MINDY lysine 48 deubiquitinase 2): enables, IDA PMID:27292798; IBA

GO term: cysteine-type carboxypeptidase activity
Catalysis of the hydrolysis of a single C-terminal amino acid residue from a polypeptide chain by a mechanism in which the sulfhydryl group of a cysteine residue at the active center acts as a nucleophile.
Identifier: GO:0016807
Parent terms: is a carboxypeptidase activity; is a cysteine-type exopeptidase activity
